Organism: Homo sapiens
Source: Enrichr library PFOCR Pathways 2023
Set type: genes read from a pathway figure of a published paper
Resource: https://pfocr.wikipathways.org/

Genes (9):
BAMBI, IFNG, SKP1, SMAD1, SMAD2, SMAD3, SMAD5, SMAD7, TGFBR1

Gene list: PMC4110175 F5
Study: PMC4110175
